Organism: Homo sapiens
Source: DrugCentral

Targets (10):
- SCN3A (sodium voltage-gated channel alpha subunit 3): blocker; mechanism of action; pIC50 4.77; ion channel
- SCN2A (sodium voltage-gated channel alpha subunit 2): blocker; mechanism of action; pIC50 5; ion channel
- SCN10A (sodium voltage-gated channel alpha subunit 10): blocker; mechanism of action; pIC50 4.02; ion channel
- SIGMAR1 (sigma receptor chaperone 1): pIC50 3.839; membrane receptor
- SCN8A (sodium voltage-gated channel alpha subunit 8): blocker; mechanism of action; ion channel
- SCN4A (sodium voltage-gated channel alpha subunit 4): blocker; mechanism of action; pKi 4.77; ion channel
- SCN9A (sodium voltage-gated channel alpha subunit 9): blocker; mechanism of action; pIC50 4.77; ion channel
- HTR3A (5-hydroxytryptamine receptor 3A): pIC50 4.744; ion channel
- SCN5A (sodium voltage-gated channel alpha subunit 5): blocker; mechanism of action; pIC50 4.21; ion channel
- SCN1A (sodium voltage-gated channel alpha subunit 1): blocker; mechanism of action; ion channel

Compound: lamotrigine
